# SUPT7L

Organism: Homo sapiens
Source: Harmonizome dataset Pathway Commons Protein-Protein Interactions
Set type: interacting protein
Association: protein-protein associations from low-throughput or high-throughput protein-protein interaction data
Measurement: association by data aggregation

suppressor of Ty 7 (S. cerevisiae)-like. SUPT7L is a protein subunit of the human STAGA complex (SPT3; (MIM 602947)/TAF9 (MIM 600822)/GCN5 (MIM 602301) acetyltransferase complex), which is a chromatin-modifying multiprotein complex (Martinez et al., 2001 [PubMed 11564863]).[supplied by OMIM, Apr 2009] (NCBI Entrez Gene Database, 9913)

Genes (45):
AASDHPPT, ATXN7L2, ATXN7L3, ATXN7L3B, CDCA4, CNOT1, CNOT10, DEDD, ENY2, H3C15, H3C2, HNF4A, KAT2A, KAT2B, KIF7, KLHL23, MED1, MED16, MED17, POFUT2, PREPL, PTN, SERTAD1, SERTAD2, SF3B3,
SGF29, SIRT1, SND1, SUMO1, SUMO2, SUPT20H, SUPT3H, TADA1, TADA2B, TADA3, TAF10, TAF12, TAF5L, TAF6L, TAF8, TAF9, TP53, TRRAP, USP22, USP27X

Link: http://www.ncbi.nlm.nih.gov/gene/9913
